# X-linked intellectual disability-hypotonic facies syndrome-1

Organism: Homo sapiens
Source: Alliance of Genome Resources disease annotations
Evidence codes: IAGP association of genotype and phenotype

A syndromic X-linked intellectual disability that is characterized primarily by severely impaired intellectual development, dysmorphic facies, and a highly skewed X-inactivation pattern in carrier women and that has material basis in mutation in the ATRX gene on chromosome Xq13. This now comprises several syndromes previously reported separately, including Carpenter-Waziri syndrome, Holmes-Gang syndrome, and Smith-Fineman-Myers syndrome.

Associated genes (1):
- ATRX (ATRX chromatin remodeler): implicated, IAGP PMID:10632111; IAGP PMID:8630485; IAGP PMID:26997013; 1 more

Identifier: DOID:0080982
Synonyms: Carpenter-Waziri syndrome; Chudley-Lowry-Hoar syndrome; Chudley-Lowry syndrome; Chudley mental retardation syndrome; Chudley syndrome 1; Holmes-Gang syndrome
Parent terms: is a syndromic X-linked intellectual disability; is a hypogonadism; is a Growth Disorders; is a Deafness
